GO term: heterochromatin organization
Species: Schizosaccharomyces pombe
Database: Gene Ontology annotations
Description: Any process that results in the specification, formation or maintenance of the physical structure of eukaryotic heterochromatin, a compact and highly condensed form of chromatin.
Identifier: GO:0070828
Synonyms: heterochromatin organisation
Parent terms: is a chromatin organization
Child terms with annotated genes: heterochromatin formation (86); heterochromatin boundary formation (16)
Aspect: biological process
Evidence codes: EXP inferred from experiment; IEA electronic annotation

Genes annotated directly (5):
- leo1 (RNA polymerase II-associated Paf1 complex protein Leo1): involved in, EXP (happens during cell quiescence) PMID:31315658
- lid2 (Lid2 complex histone demethylase subunit Lid2): involved in, IEA
- nur1 (protein nur1): involved in, EXP PMID:27451393
- msc1 (Swr1 complex histone demethylase subunit Msc1): involved in, EXP PMID:19164572; IEA
- lem2 (LEM domain nuclear inner membrane protein Heh1/Lem2): involved in, EXP PMID:27451393

Further genes annotated to more specific terms (84):
- sir2 (histone deacetylase, Sirtuin family, NAD-dependent Sir2)
- atf1 (Atf-CREB family transcription factor Atf1)
- lsd1 (histone demethylase SWIRM1)
- mst2 (histone acetyltransferase Mst2)
- prp39 (U1 snRNP-associated protein Prp39)
- phf2 (Lsd1/2 complex PHD finger domain-containing protein Phf2)
- cwf10 (GTPase Cwf10)
- clr6 (class 1 histone deacetylase Clr6)
- swd3 (Set1C complex WD repeat protein Swd3)
- rik1 (CLRC ubiquitin ligase complex WD repeat protein Rik1)
- snf21 (RSC-type complex ATPase Snf21)
- epe1 (Jmjc domain-containing protein Epe1)
- dcr1 (dicer)
- tri1 (CAF1 family ribonuclease)
- mtl1 (exosome RNA helicase subunit Mtl1)
- hht1 (histone H3 h3.1)
- raf1 (CLRC ubiquitin ligase complex WD repeat subunit Raf1/Dos1)
- chp1 (heterochromatin (HP1) family chromodomain protein Chp1)
- cul4 (CLRC complex subunit, cullin 4)
- nrl1 (NRDE-2 family protein)
- pst1 (Clr6 I prime and Rpd3L histone deacetylase complex subunit Pst1)
- hht3 (histone H3 h3.3)
- rpb2 (DNA-directed RNA polymerase II subunit Rpb2)
- spf1 (Set1C PHD finger subunit Spf1)
- raf2 (CLRC ubiquitin ligase complex subunit Raf2)
- cid12 (poly(A) polymerase Cid12)
- fft3 (protein Fft3)
- pob3 (histone H2A-H2B chaperone, FACT complex subunit Pob3)
- hta1 (histone H2A alpha)
- phf1 (PHD finger domain-containing protein Phf1)
- paf1 (RNA polymerase II-associated Paf1 complex protein)
- clr1 (SHREC complex intermodule linker subunit Clr1)
- php3 (CCAAT-binding factor complex subunit Php3)
- sfh1 (RSC complex subunit Sfh1)
- ash2 (Set1C complex and Lid2 complex subunit Ash2-trithorax family)
- spt16 (histone H2A-H2B chaperone, FACT complex subunit Spt16)
- fft2 (protein Fft2)
- pht1 (histone H2A.Z-like protein Pht1)
- hta2 (histone H2A beta)
- SPOM_SPAC4H3.06 (uncharacterized protein)
- clr4 (histone lysine H3-K9 methyltransferase (Suv39) Clr4)
- swd1 (Set1C complex subunit Swd1)
- red1 (protein Red1)
- hht2 (histone H3 h3.2)
- rrp8 (rRNA methyltransferase Rrp8)
- prp10 (U2 snRNP-associated protein SF3B1)
- tas3 (RITS complex subunit 3)
- cdc20 (DNA polymerase epsilon catalytic subunit Cdc20)
- sgf73 (SAGA complex deubiquitinating submodule subunit Sgf73)
- bdf2 (bromodomain-containing protein)
- rsc7 (RSC complex subunit Rsc7)
- mmi1 (YTH family RNA-binding protein Mmi1)
- hst2 (histone deacetylase, Sirtuin family, NAD-dependent Hst2)
- shg1 (Set1C complex subunit Shg1)
- rad25 (14-3-3 protein Rad25)
- clr2 (SHREC complex subunit Clr2)
- fft1 (histone chaperone/ATP-dependent chromatin remodeller Fft1)
- swi6 (heterochromatin (HP1) family chromodomain protein Swi6)
- iss1 (fip1-like pre-mRNA polyadenylation factor)
- rdp1 (RNA-directed RNA polymerase (RDRC) Rdp1)
- hst4 (histone deacetylase, Sirtuin family, NAD-dependent Hst4)
- sdc1 (Set1C complex and Lid2 complex subunit, Dpy-30 domain Sdc1)
- rbx1 (SCF ubiquitin ligase complex subunit Rbx1)
- aes1 (phenazine biosynthesis family protein)
- clr5 (silencing factor Clr5)
- mit1 (SHREC complex ATP-dependent chromatin remodeller Mit1)
- dsh1 (protein dsh1)
- ers1 (RNA-silencing factor Ers1)
- ago1 (argonaute)
- set1 (histone H3-K4 methyltransferase Set1)
- hat1 (histone acetyltransferase Hat1)
- hrr1 (helicase Hrr1)
- clr3 (class 2 histone deacetylase Clr3)
- arb1 (argonaute inhibitor protein 1)
- swd2 (Set1C complex subunit Swd2.1)
- pcr1 (DNA-binding transcription factor Pcr1)
- php5 (CCAAT-binding factor complex histone fold subunit Php5)
- snf22 (SWI/SNF ATP-dependent chromatin remodeler Snf22)
- seb1 (poly(A)site selection protein Seb1)
- stc1 (CLRC complex-Argonaute linker protein Stc1)
- chp2 (heterochromatin (HP1) family chromodomain protein Chp2)
- iss10 (protein Iss10)
- arb2 (argonaute binding protein 2)
- lsd2 (histone demethylase SWIRM2)
